Organism: Schizosaccharomyces pombe
Source: PomBase single-locus phenotype annotations

Genes whose perturbation gives this phenotype (1):
- raf1 (CLRC ubiquitin ligase complex WD repeat subunit Raf1/Dos1): raf1+ (wild_type, Overexpression, Chromatin immunoprecipitation experiment) PMID:41786738

Phenotype: FYPO:0010071
Identifier: FYPO:0010071
